negative regulation of inclusion body assembly (GO:0090084)
Mus musculus, miEAA, GO Annotations indirect mature

microRNAs (18):
- mmu-miR-128-3p
- mmu-miR-155-3p
- mmu-miR-181a-5p
- mmu-miR-1927
- mmu-miR-1983
- mmu-miR-24-3p
- mmu-miR-290a-3p
- mmu-miR-292a-3p
- mmu-miR-329-3p
- mmu-miR-362-3p
- mmu-miR-378a-3p
- mmu-miR-412-3p
- mmu-miR-466f-3p
- mmu-miR-466i-3p
- mmu-miR-466m-3p
- mmu-miR-466o-3p
- mmu-miR-467a-5p
- mmu-miR-759
